Kinase: PIP5K1C (phosphatidylinositol-4-phosphate 5-kinase type 1 gamma)
Species: Homo sapiens
Database: KEA3, STRING.bind library
Content: physical partners from STRING

Interacting proteins (60):
PIP5K1B, PIK3CB, PIK3R2, LRP2, ACTN1, PIK3CG, ACTN4, PLCE1, PLCB4, PI4KA, AP1M1, PLCD1, PLCD3, VAC14, INPP5E, SACM1L, PIK3CD, INPP5F, A1BG-AS1, SH3PXD2A, PSMD4, FARP2, PLCL2, PIKFYVE, PI4K2A,
TLNRD1, PIK3C2B, PLCZ1, PLCH1, PIP5K1A, INPP5B, CDIPT, SYNJ1, PIP4K2C, SH3PXD2B, PIK3R1, OCRL, FIG4, PI4K2B, PLCL1, ARF6, PIK3CA, PIP4K2B, PLCG1, SYNJ2, PLCD4, TLN1, PIP4K2A, PLCB1, PTEN,
PIP5KL1, PLCB2, PI4KB, PIK3C2A, PLCB3, PIK3C2G, PIK3R3, PLCH2, TLN2, PLCG2
